teratoma
Rattus norvegicus, Rat Genome Database disease ontology annotations

A germ cell and embryonal cancer that is an encapsulated tumor with tissue or organ components resembling normal derivatives of all three germ layers.

Identifier: DOID:3307
Synonyms: dysembryoma; dysembryomas; teratoid tumor; teratoid tumors; teratomas
Parent terms: is a germ cell and embryonal cancer
Child terms with annotated genes: atypical teratoid rhabdoid tumor (4); malignant teratoma (2); mature teratoma (6); Testicular Teratoma (1)
Evidence codes: ISO sequence orthology

Genes annotated directly (17):
- Cripto (cripto, EGF-CFC family member): treatment, ISO PMID:20641036
- H19 (H19 imprinted maternally expressed transcript): ISO PMID:10521301
- Tymp (thymidine phosphorylase): ISO PMID:10886088
- Nme1 (NME/NM23 nucleoside diphosphate kinase 1): ISO PMID:7518576
- Nme2 (NME/NM23 nucleoside diphosphate kinase 2): ISO PMID:7518576
- Pgm3 (phosphoglucomutase 3): ISO PMID:5259759
- Ctnnb1 (catenin beta 1): ISO PMID:16822086; ISO from ClinVar PMID:25741868
- Tert (telomerase reverse transcriptase): ISO PMID:12168080
- Nanog (Nanog homeobox): severity, ISO PMID:20817694
- Trrap (transformation/transcription domain-associated protein): ISO from ClinVar PMID:25741868
- Setbp1 (SET binding protein 1): ISO from ClinVar PMID:25741868
- Pgm1 (phosphoglucomutase 1): ISO PMID:5259759
- Wnt2b (Wnt family member 2B): ISO PMID:16822086
- Ptprb (protein tyrosine phosphatase, receptor type, B): ISO PMID:23575676
- Ikzf1 (IKAROS family zinc finger 1): ISO from ClinVar PMID:28492532
- Kras (KRAS proto-oncogene, GTPase): ISO from ClinVar PMID:31289513
- Bax (BCL2 associated X, apoptosis regulator): disease progression, ISO PMID:17390059

Genes annotated directly: ISO from ClinVar (20):
Aff1, Arhgef10l, Chd2, Creb3l1, Crebbp, Ddx6, Erbb4, Etnk1, Flt4, Idh2, Kdr, Lats1, Pabpc1, Polq, Rabep1, Setd2, Slc45a3, Snd1, Ssx1, Suz12

Further genes annotated to more specific terms (11):
- Ep300 (EP300 lysine acetyltransferase)
- Foxo3 (forkhead box O3)
- Gpc3 (glypican 3)
- Lrp2 (LDL receptor related protein 2)
- Max (MYC associated transcriptional regulator X)
- Med12 (mediator complex subunit 12)
- Nras (NRAS proto-oncogene, GTPase)
- Nsd1 (nuclear receptor binding SET domain protein 1)
- Pik3ca (phosphatidylinositol-4,5-bisphosphate 3-kinase, catalytic subunit alpha)
- Pitx2 (paired-like homeodomain 2)
- Smarcb1 (SWI/SNF related BAF chromatin remodeling complex subunit B1)
